CREB3L2
Mus musculus, Enrichr library JASPAR PWM Mouse 2025

Set type: genes with a predicted binding motif of a transcription factor near the promoter
Resource: https://jaspar.elixir.no/

Genes (1181):
6430548M08Rik, Aadacl4, Abcb1b, Abcb6, Abcg8, Abl1, Acaa2, Acaca, Acd, Ache, Acot1, Acox2, Acox3, Acsbg2, Acy1, Adamts3, Adat3, Adcy8, Adgre5, Adig, Adissp, Adprs, Adsl, Adtrp, Agpat5,
Agtr1a, Ahr, Ak1, Akap1, Akap11, Akr1b1, Aldh1l2, Aldh2, Alg1, Alg3, Aloxe3, Alpl, ALPP, Alyref, Amdhd2, Amfr, Ammecr1l, Amn, Ang, Angptl4, Ankfy1, Ankib1, Ankmy1, Ankrd12, Ankrd31,
Ankrd46, Ankrd52, Ano1, Anp32b, Anxa7, Aoc1, Ap1m2, Ap2a1, Ap2b1, Ap5z1, Apex1, Aqp5, Aqp6, Arap1, Arhgap12, Arhgdia, Armc9, Armcx1, Armcx5, Asb13, Asic1, Asphd1, Aspscr1, Atcay, Atf6b,
Atg2b, Atg3, Atic, Atl2, Atp11a, Atp5mc3, Atp5pf, Atp6v0b, Atp6v1a, Atp6v1g1, Atxn3, B3galt6, B3gnt2, B3gnt5, B3gnt9, B4galt6, Bag2, Bag4, Baiap2l1, Bambi, Bax, Bbs10, Bcat1, Bcl2a1a, Bend3,
Bend6, Bex2, Bex4, Bhlha15, Bicd2, Bloc1s3, Bmp3, Bnc2, Bnip1, Bpifa1, Brat1, Brd1, Brd2, Btbd8, Btbd9, BTN3A1, Btnl9, Bub1b, Bysl, Bzw2, C1qtnf2, Cabp7, Cacna2d1, Cacna2d4, Cadps2,
Card9, Catsper3, Catsperd, Catspere1, Cbfa2t3, Cbll1, Cbr3, Cbx8, Cc2d1b, Ccdc116, Ccdc167, Ccdc179, Ccdc73, Ccdc77, Ccdc85c, Ccdc9, Ccl28, Ccnd2, Ccne2, Ccno, Cd164, Cd22, Cd244a, Cd24a, Cd2ap,
Cd300lf, Cd48, Cdc34, Cdc37, Cdc50a, Cdc5l, Cdh15, Cdk20, Cdk4, Cdk5rap3, Cdk6, Cdk7, Cdk8, Cdkl2, Cdt1, Cebpa, Cecr2, Cela3a, Cenpl, Cenpn, Cep162, Cep70, Cep97, Ces1g, CES2,
Cfap20, Cfap57, Cfap97d1, Cgref1, Chac1, Chchd2l2, Chchd4, Chchd6, Chd7, Chlsn, Chordc1, Chrm4, Chst11, Chst2, Chsy1, Ciart, Cib1, Cilk1, Cirbp, Ckmt2, Clasrp, Clcn6, Clcn7, Clcnka, Cldn10,
Cldn23, CLDN34, Cln5, Clstn1, Cmtm7, Cndp2, Cnfn, Cnksr2, Cnot12, Cnppd1, Cnrip1, Cntd1, Cntnap1, Coa3, Col18a1, Cops7a, Copz1, Coq10b, Cplx3, Cpvl, Cracd, Creb3l1, Crkl, Crls1, Cs,
Csf2rb, Csnk2a2, Csrp1, Csta1, Cstb, Ctbp2, Cthrc1, Ctnna3, Ctsd, Ctu2, Cul4a, Cuta, Cwc22, Cxcl3, Cyb5b, Cyb5rl, Cyp27a1, CYP3A5, CYP4F8, Cyth3, Cyth4, Dagla, Dapk3, Dazl, Dcaf13,
Dclk3, Ddah1, Ddo, Ddr2, Ddx18, Ddx20, Ddx4, Ddx56, Defa6, DEFB132, Degs1, Dennd2c, DGCR6L, Dhcr24, Dhodh, Dhx40, Dis3, Dlg1, Dmac2, Dmrtb1, Dnaaf3, Dnajc5, Dnlz, Dnmt3b, Dnpep,
Dock9, Dok7, Dpep3, Dpp4, Dpp7, Drap1, Dstn, Dusp2, Dusp29, Dusp7, Dvl2, Dync1li1, DYNLT2, E2f1, Ear3, Ears2, Ebna1bp2, Eef1akmt4, Efhd2, Efna1, Egfl7, Ehd1, Eif2a, Eif4a1, Eif4h,
Eif5a2, Elapor2, Elof1, Emg1, Emilin3, En2, Endog, Eno1, Enpp7, Entpd4, Epha6, Epop, Drc3, Erc2, Ercc5, Ercc6, Ermard, Erp29, Espl1, Esrra, Esrrb, Etf1, Ets1, Ets2, Eva1c,
Evc2, Exosc1, F3, Fabp3, Fam110a, Fam184b, Fam186a, Fam217b, Fam32a, FAM9B, Fancf, Fars2, Farsb, Fasn, Fblim1, Fbll1, Fbln1, Fbxl19, Fbxo30, Fbxo9, Fem1c, Fen1, Fgd3, Fgf6, Fkbp6,
Fkbp9, Flcn, Flna, Flt3, Fmnl2, Fn3krp, Fndc10, Fnip1, Fosb, Foxe1, Foxk1, Foxl2, Foxm1, Foxred2, Fpr2, Frat1, Frk, Fsaf1, Fzd9, Fzr1, Gadd45b, Gadd45g, Gal3st3, Galnt12, Galnt15,
Galnt18, Galnt9, Galntl6, Galr3, Gapdh, Gar1, Garem2, Gas2, Gata4, Gcat, Gcc2, Gdf9, Gdnf, Gdpgp1, Gemin7, Get3, Gfm1, Ggnbp2, Gid4, Gigyf2, Gipr, Gja3, Gjb2, Gjb3, Glg1,
Glyr1, Gmfb, Gmppb, Gna11, Gnl1, Gnmt, Gnpat, Gnpda1, Gns, GOLGA8B, Golt1a, Gpd1, Gphb5, Gpr83, Gprasp1, Gpx1, Greb1, Grid2ip, Gsc, Gsc2, Gsdmc, Gskip, Gspt1, Gstz1, Gtf2e1,
Gtf2h1, GTF2IRD2B, Gtsf1l, Guk1, H2ab2, H2ac4, H2al3, H2bc13, H4C15, Hacd1, Hamp, Hapstr1, Hbq1a, Hdac2, Hdgf, Hdlbp, Heatr3, Helt, Hexd, HLA-DMB, Hmgxb3, Hnf1a, Hnrnpd, Hnrnpr, Hook2,
Hoxa4, Hoxd3, Hoxd4, Hpdl, Hpgd, Hpgds, Hps1, Hps5, Hsd17b3, Hsd17b4, Hsd3b1, Hspa1b, Hspa1l, Hspa4, Hspb8, Hspd1, Hspe1, Hspg2, Htr4, Htr6, Htra4, Icam5, Ier3, Ifi35, Ift172,
Igf2bp1, Igf2r, Il10, Il11ra1, Il16, Il17b, Il1r2, Il20, Il9r, Ilf3, Ino80, Inpp1, Insig1, Ipo11, Iqcf1, Irak3, Irak4, ISY1-RAB43, Jade1, Josd1, Jph1, Jpt2, Katnal1, Kbtbd11, Kbtbd13,
Kbtbd8, Kcnab2, Kcng1, Kcnh8, Kcnk18, Kcnk2, Kcnmb3, Kcnn4, Kcnq5, Kctd13, Kctd15, Kdelr2, Kdelr3, Kdm4b, Keap1, Khk, Kif21a, Kiss1, Kit, Klf10, Klf15, Klf4, Klk1, Klrc1, Kmo,
Knstrn, Kpnb1, Krit1, KRTAP13-3, Krtap29-1, KRTAP4-5, KRTAP5-11, Krtap5-2, Lactb2, Lamp1, Lamtor5, Lap3, Lcor, Ldhd, Ldlrap1, Lemd3, Leng8, Lgalsl, Lhfpl3, Lin28a, Lin9, Lmln, Lmtk2, Lmx1a, LOC102724560,
LOC107987479, Lonrf2, Lpar2, Lrfn4, Lrig3, Lrrc47, Lsm1, Ltv1, LY6S, Lypd1, Lyrm4, Lztfl1, Macrod1, Magt1, Maoa, Map3k20, Map7d2, Mapk1, Mapkapk3, Mapre1, Mat2a, Matr3, Mbtd1, Mcfd2, Mcm7,
Mcmbp, Mcrip1, Mdga2, Mdn1, Med20, Med31, Mei1, Mettl13, Mfng, Mfsd1, Mfsd2a, Mfsd2b, Mgat4b, Mgll, Micu1, Miga1, Mindy4, Mipep, Mknk2, Mmachc, Mmp7, Mns1, Mnt, Mogat2, Morc4,
Morf4l2, Mov10l1, Mpp2, Mpp3, Mpv17l, Mrgprx1, Mri1, Mrm1, Mrpl37, Mrpl39, MS4A4E, Msantd5, Msl2, Mt3, Mt4, Mtdh, Mthfr, Mtln, Mtmr2, Mtnr1a, Musk, Mxi1, Mycbpap, Mycl, Mydgf,
Myef2, Myh7b, Myo1h, Myo9a, Naa16, Naa40, Naa50, Nabp1, Nagpa, Napsa, Nat10, Nat8, Natd1, Ncapg, Nckap5, Ndufaf6, Ndufb11, Ndufb4, Necab2, Nectin2, Nelfb, Nelfcd, Nemp1, Nfatc3, Nfe2,
Nfkb2, Nfxl1, Nhlrc1, Nhlrc3, Nkapd1, Nkx1-2, Nle1, Nnt, Noazfp, Nolc1, Nop2, Npbwr1, Npl, Npnt, Nr1d1, Nr2e3, Nras, Nrbf2, Nrg4, Nsmce2, Nsun6, Nt5dc2, Nubp2, Nubpl, Nudcd3,
Nudt16, Nudt6, Nup153, Nup50, Nxf2, Oaf, Oas1b, Obp2b, Ofd1, Ogdhl, Ogfod3, Olfm2, Oplah, Or10a3, Or10ad1, OR10H2, Or2ag2, Or2h1, OR2T5, OR4A16, Or4c15, Or52n2, Or5an1, OR5H15, OR5P2,
Or8d1, OR8G5, Or8k3, Or9i1, Orai2, Osgep, Osmr, Otop1, Oxct2a, Oxtr, P2ry14, P3h1, Paics, Palm, Pard6a, Parp1, Pcbp1, Pcdha4, Pcid2, Pcnx4, Pcsk6, Pcsk9, Pdia5, Pdpk1, Pdxdc1,
Pdxp, Pdzrn3, Pecr, Peds1, Per1, Pex11a, Pfkm, Pgcka1, Pglyrp4, Pgrmc2, Phb2, Phc2, Phf1, Phgdh, Piezo2, Pigbos1, Pik3ap1, Pip4p1, Pipox, Pitpnb, Pitrm1, Piwil2, Pkdrej, Pkn1, Plbd1,
Plcb3, Plcg1, Plcxd3, Plek2, Plekha4, Plekhg1, Plekhg4, Plp2, Plpp6, Pltp, Plxna3, Pnkd, Podxl2, Pole, POLR2J3, Pomc, Pop5, Pop7, PPAN-P2RY11, Pparg, Ppargc1b, Ppef1, Ppfia2, Ppfibp2, Ppib,
Ppl, Ppp1r13b, Ppp1r15a, Ppp1r1b, Ppp1r9b, Ppy, PRAMEF7, Prdm4, Prdx2, Prdx5, Prelid3a, Prl, Prmt1, Prmt3, Proc, Prop1, Proz, Prr3, Prss41, Prss53, Psmb10, Psmc5, Psmd4, Psme3, Psme3ip1,
Pstk, Pstpip1, Ptbp1, Ptger3, Ptges2, Ptp4a1, Ptpmt1, Ptpra, Ptprs, Pts, Pus7l, Pvr, PWWP4, Pxdc1, Pxmp2, Pycr1, PYDC1, Pygo1, Pzp2, Qsox2, Qtgal, Qtrt1, R3hdm4, Rab11fip1, Rab11fip3,
Rab20, Rab24, Rab5a, Rabac1, Rabl3, Rad23b, Rad9a, Radil, Raet1e, Ralb, Rangap1, Rangrf, Rasal1, Rasal3, Rasef, Rasl11b, Rassf1, Rassf3, Rbm15, Rbm15b, Rbm44, Rbm6, Rcan1, Rcbtb1, Rchy1,
Rcn3, Rd3l, Rdh16, Reln, Repin1, Retreg2, Rev1, Rflnb, Rftn1, Rgcc, Rheb, Rhno1, Rictor, Rida, Rilpl1, Ring1, Ripply2, Rmc1, Rnase12, Rnase9, Rnaseh2a, Rnf151, Rnf166, Rnf212, Rnf26,
Rnf7, Rnft1, Robo2, Rora, Rpl29, Rpp25l, Rps2, Rps6ka4, Rragb, Rrbp1, Rrm2, Rsad1, Rspry1, Rundc3a, Rxylt1, S100a9, Sack1f, Sae1, Samd12, Samd13, Sardh, Satl1, Saysd1, Sbds, Sbk2,
Sc5d, Sco2, Scyl1, Sdf4, Sec16a, Sec61g, Sec63, Selenop, Sema3b, Sema5a, Senp2, Septin2, Septin9, Serp1, Serpina6, SERPINB1, Serpinb6a, Serpinb9, Sgk3, Sgpp2, Sh3bp5, Sh3kbp1, Sh3pxd2b, Siah2, Sin3b,
Sipa1l3, Sirt4, Six5, Slc12a4, Slc12a5, Slc16a12, Slc16a2, Slc20a1, Slc22a16, Slc22a5, Slc24a4, Slc25a10, Slc25a15, Slc25a19, Slc25a2, Slc25a22, Slc25a3, Slc25a31, Slc25a32, Slc25a33, Slc25a36, Slc25a39, Slc27a3, Slc28a3, Slc35b2,
Slc35b4, Slc36a1, Slc50a1, Slc51a, Slc61a1, Slc6a15, Slc7a3, Slc7a5, Slc7a6, SLCO1A2, SLCO1B1, SLFN11, Slit3, Smagp, Smco4, Smcr8, Smim19, Smim22, Smim35, Smim38, Smim40, Smtnl1, Smyd2, Smyd3, Smyd5,
Snrpa, Sntb1, Snx8, Soat1, Sort1, Sox12, Sox21, Sox8, Spam1, Spata16, Spata2l, SPATA31D4, Spcs1, Spcs3, SPDYE21, Spindoc, Spns1, Spop, Sppl3, Spryd4, Spsb3, Sqstm1, Srd5a3, Srms, Srpx2,
Ssr1, SSX4B, St14, St6galnac2, St8sia6, Stab1, Stac, Stap2, Stard7, Stk39, Stk4, Stpg4, Stub1, Sugt1, Sumo2, Suox, Susd6, Svs3a, Sycp1, Sycp2, Sycp3, Syne4, TAAR8, Tac4, Tada2a,
Taf10, Taf1c, Taf4b, Taf6l, Taf7l, Taf9b, Tagap, Tanc2, TAS2R10, TAS2R13, Tasp1, Tbc1d13, Tbkbp1, Tbl1x, Tceal6, Tcn2, TCP10L, Tcp11l2, Tdg, Tdrd9, Teddm1a, Tektip1, Tektl1, Telo2, Tfb1m,
Tfdp1, Tgfb2, Tgfbr3l, Thada, Thrb, Thsd8, Timm21, Timm50, Tle6, Tlr1, Tm2d3, Tma16, Tmed2, Tmed3, Tmed8, Tmem106c, Tmem120a, Tmem120b, Tmem154, Tmem169, Tmem201, Tmem238, Tmem266, Tmem270, Tmem43,
Tmem97, Tmt1a, Tnfaip3, Tnfrsf19, Tnfrsf4, Tnip2, Tnni3, Tnpo2, Tob1, Tom1, Tom1l2, Top3a, Tpi1, Tpsb2, Trak1, Trappc10, Trappc2, Trappc6a, Treml1, Trim16, Trim27, Trim29, Trim5, Trip6, Trmo,
Trmt9b, Trp53inp2, Trpc5, Tsen54, Tsku, Tspan32, Tsr1, Ttll11, Ttr, Tubb4b, Txndc12, Txnl4a, Tyro3, Tyw5, U2surp, Uap1, Ubap2l, Ube2b, Ube2q1, Ube2s, Ube2z, Ubfd1, Ubiad1, Ubn1, Ubxn1,
Ufm1, Ugt1a7c, Unc5a, Uqcc4, Uqcrq, Uso1, Usp28, Usp3, Utp18, Vamp2, Vapb, Vash2, Vat1, Vgll2, Vgll4, Vkorc1, VN1R5, Vps26a, Vps54, Vwa3a, Vwa5b2, Wasf2, WASHC2C, Washc5, Wdr88,
Wdr90, Wdr93, Wnt2b, Wwc1, Wwox, Xrra1, Zbtb43, Zdhhc16, Zdhhc8, Zfp367, Zfp36l2, Zfp462, Zfp775, Zfr2, Zic1, Zmym6, ZNF286A, ZNF292, ZNF34, ZNF429, ZNF45, ZNF510, ZNF570, ZNF582, ZNF724,
ZNF747, ZNF780A, ZNF845, ZNF850, Znrd2, Zscan18
